Neuroectodermal Tumors
Homo sapiens, DisGeNET, all sources

UMLS: C0206093
Class: Neoplastic Process

Score 0.3 or more (1):
- MYC (MYC proto-oncogene, bHLH transcription factor)

Score below 0.1, mostly text-mined (55):
TP53, FAS, ASCL1, ASPH, CASP8, CDKN2C, CFL1, E2F1, EGFR, EPHA2, EWSR1, HGF, HRAS, IFNG, IGF1, IGF2, IL6, CD82, MDM4, MET, ABCC1, MSH3, MYCN, NF1, PAX3,
ABCB1, SLC25A3, PSMC5, PTPRF, REG1A, REN, SMARCB1, SST, TSG101, UBE2I, VEGFA, XRCC5, SCG2, MAFK, MIA, EIF3I, TNFSF10, AIM2, EEF1E1, PTPRU, ZNF197, OLIG2, CTPP, AMACR, ATRAID,
LAMTOR1, CD276, TPPP2, LINC01194, H3P12
